Relations of Homo sapiens OR7G3 in curated interaction databases, through Pathway Commons

OR7G3 interacts with UBC (BioGRID) [PMID 23314748].